Disease: metabolic dysfunction-associated steatohepatitis
Species: Homo sapiens
Database: Alliance of Genome Resources disease annotations
Description: A metabolic dysfunction-associated steatotic liver disease characterized by the presence of inflammation with hepatocyte injury such as ballooning, with or without fibrosis.
Identifier: DOID:0080547
Synonyms: MASH; NASH; non-alcoholic steatohepatitis; nonalcoholic steatohepatitis
Parent terms: is a metabolic dysfunction-associated steatotic liver disease
Evidence codes: IAGP association of genotype and phenotype; IEA electronic annotation; IEP expression pattern; IMP mutant phenotype

Associated genes (63):
- IRF5 (interferon regulatory factor 5): marker, IEP PMID:27942586
- ULK1 (unc-51 like autophagy activating kinase 1): marker via orthology, IEA based on Ulk1 (Rno)
- ACACA (acetyl-CoA carboxylase alpha): marker via orthology, IEA based on Acaca (Rno)
- AMFR (autocrine motility factor receptor): implicated via orthology, IEA based on Amfr (Mmu)
- SOD2 (superoxide dismutase 2): marker via orthology, IEA based on Sod2 (Rno) | implicated, IAGP PMID:24649902
- SMAD4 (SMAD family member 4): marker, IEP PMID:29696816
- TNF (tumor necrosis factor): marker via orthology, IEA based on Tnf (Rno)
- IL10 (interleukin 10): implicated, IAGP PMID:28852433 | marker via orthology, IEA based on Il10 (Rno)
- NFE2L2 (NFE2 like bZIP transcription factor 2): marker via orthology, IEA based on Nfe2l2 (Rno)
- PDGFRB (platelet derived growth factor receptor beta): marker via orthology, IEA based on Pdgfrb (Rno)
- CPT1A (carnitine palmitoyltransferase 1A): marker via orthology, IEA based on Cpt1a (Rno)
- SOD1 (superoxide dismutase 1): marker via orthology, IEA based on Sod1 (Rno)
- CLDN1 (claudin 1): marker via orthology, IEA based on Cldn1 (Rno) | marker, IEP PMID:31189495
- LEPR (leptin receptor): implicated, IAGP PMID:23278404 | implicated via orthology, IEA based on Lepr (Rno)
- SCD (stearoyl-CoA desaturase): marker via orthology, IEA based on Scd (Rno)
- CD68 (CD68 molecule): marker, IEP PMID:31337151; IEP PMID:21635548 | marker via orthology, IEA based on Cd68 (Rno)
- MIR221 (microRNA 221): marker, IEP PMID:22267590
- CYP7A1 (cytochrome P450 family 7 subfamily A member 1): marker via orthology, IEA based on Cyp7a1 (Rno) | marker, IEP PMID:28774887
- APOA1 (apolipoprotein A1): implicated, IMP PMID:24793484 | marker via orthology, IEA based on Apoa1 (Rno)
- AZGP1 (alpha-2-glycoprotein 1, zinc-binding): marker via orthology, IEA based on Azgp1 (Rno)
- MIR21 (microRNA 21): marker, IEP PMID:26338827
- CHIT1 (chitinase 1): marker via orthology, IEA based on Chit1 (Rno)
- ADRA2A (adrenoceptor alpha 2A): marker, IEP PMID:30009772
- KIF12 (kinesin family member 12): implicated via orthology, IEA based on Kif12 (Mmu)
- PRKN (parkin RBR E3 ubiquitin protein ligase): marker via orthology, IEA based on Prkn (Rno)
- ATG12 (autophagy related 12): marker via orthology, IEA based on Atg12 (Rno)
- NR1H4 (nuclear receptor subfamily 1 group H member 4): marker, IEP PMID:28774887 | marker via orthology, IEA based on Nr1h4 (Rno)
- NOS2 (nitric oxide synthase 2): marker via orthology, IEA based on Nos2 (Rno)
- MLXIPL (MLX interacting protein like): marker via orthology, IEA based on Mlxipl (Rno)
- BNIP3L (BCL2 interacting protein 3 like): marker via orthology, IEA based on Bnip3l (Rno)
- NWD1 (NACHT and WD repeat domain containing 1): implicated via orthology, IEA based on Nwd1 (Mmu)
- ATG5 (autophagy related 5): marker via orthology, IEA based on Atg5 (Rno)
- CCL5 (C-C motif chemokine ligand 5): marker, IEP PMID:27639593
- TIMP1 (TIMP metallopeptidase inhibitor 1): marker via orthology, IEA based on Timp1 (Rno)
- HSPA5 (heat shock protein family A (Hsp70) member 5): marker via orthology, IEA based on Hspa5 (Rno)
- IL6 (interleukin 6): marker via orthology, IEA based on Il6 (Rno) | implicated, IAGP PMID:28852433
- ICAM1 (intercellular adhesion molecule 1): marker, IEP PMID:21635548
- SERPINF1 (serpin family F member 1): marker, IEP PMID:26121037 | implicated, IMP PMID:28365916
- NFKB1 (nuclear factor kappa B subunit 1): marker via orthology, IEA based on Nfkb1 (Rno)
- VWF (von Willebrand factor): marker, IEP PMID:16176196
- TLR4 (toll like receptor 4): marker via orthology, IEA based on Tlr4 (Rno)
- KRT18 (keratin 18): marker, IEP PMID:19333204; IEP PMID:24630506; IEP PMID:19585618; 2 more | implicated via orthology, IEA based on Krt18 (Mmu) | marker via orthology, IEA based on Krt18 (Rno)
- CYP27A1 (cytochrome P450 family 27 subfamily A member 1): marker, IEP PMID:28774887
- MIR222 (microRNA 222): marker, IEP PMID:22267590
- GPBAR1 (G protein-coupled bile acid receptor 1): marker via orthology, IEA based on Gpbar1 (Rno)
- COL1A1 (collagen type I alpha 1 chain): marker via orthology, IEA based on Col1a1 (Rno)
- ACER3 (alkaline ceramidase 3): marker, IEP PMID:31949129
- ADIPOR2 (adiponectin receptor 2): marker via orthology, IEA based on Adipor2 (Rno)
- SPHK2 (sphingosine kinase 2): implicated via orthology, IEA based on sphk2 (Dre)
- HTR2B (5-hydroxytryptamine receptor 2B): implicated, IAGP PMID:33081272
- CXCL10 (C-X-C motif chemokine ligand 10): marker, IEP PMID:25048951
- LBP (lipopolysaccharide binding protein): marker via orthology, IEA based on Lbp (Rno)
- UBD (ubiquitin like modifier D): marker, IEP PMID:30009772
- NOX4 (NADPH oxidase 4): marker via orthology, IEA based on Nox4 (Rno)
- ATG7 (autophagy related 7): marker via orthology, IEA based on Atg7 (Rno)
- SREBF1 (sterol regulatory element binding transcription factor 1): marker via orthology, IEA based on Srebf1 (Rno)
- MIR223 (microRNA 223): marker, IEP PMID:30964207
- BIRC3 (baculoviral IAP repeat containing 3): marker, IEP PMID:29307797
- PCK1 (phosphoenolpyruvate carboxykinase 1): marker via orthology, IEA based on Pck1 (Rno)
- CCL2 (C-C motif chemokine ligand 2): marker via orthology, IEA based on Ccl2 (Rno) | marker, IEP PMID:24429361
- RIPK3 (receptor interacting serine/threonine kinase 3): marker, IEP PMID:21425308
- PINK1 (PTEN induced kinase 1): marker via orthology, IEA based on Pink1 (Rno)
- MC4R (melanocortin 4 receptor): implicated via orthology, IEA based on Mc4r (Mmu)
